Myelin basic protein (MBP)
Therapeutic Target Database, clinical trial target

Gene: MBP
Synonyms: Myelin membrane encephalitogenic protein; Myelin A1 protein
Function: The classic group of MBP isoforms (isoform 4-isoform 14) are with PLP the most abundant protein components of the myelin membrane in the CNS. They have a role in both its formation and stabilization. The smaller isoforms might have an important role in remyelination of denuded axons in multiple sclerosis. The non-classic group of MBP isoforms (isoform 1-isoform 3/Golli-MBPs) may preferentially have a role in the early developing brain long before myelination, maybe as components of transcriptional complexes, and may also be involved in signaling pathways in T-cells and neural cells. Differential splicing events combined with optional post-translational modifications give a wide spectrum of isomers, with each of them potentially having a specialized function. Induces T-cell proliferation.

Drugs by highest clinical status
Phase 2: NBI-5788 (binder); BHT-3009
